Organism: Homo sapiens
Source: Harmonizome dataset GO Biological Process Annotations 2015
Set type: biological process

Genes (77):
- NMT1 (N-myristoyltransferase 1)
- PIGS (phosphatidylinositol glycan anchor biosynthesis class S)
- PGAP3 (post-GPI attachment to proteins phospholipase 3)
- GPAA1 (glycosylphosphatidylinositol anchor attachment 1)
- PIGV (phosphatidylinositol glycan anchor biosynthesis class V)
- PIGW (phosphatidylinositol glycan anchor biosynthesis class W)
- DBI (diazepam binding inhibitor, acyl-CoA binding protein)
- PIGB (phosphatidylinositol glycan anchor biosynthesis class B)
- PIGF (phosphatidylinositol glycan anchor biosynthesis class F)
- MBOAT4 (membrane bound ghrelin O-acyltransferase MBOAT4)
- ZDHHC21 (zDHHC palmitoyltransferase 21)
- CWH43 (cell wall biogenesis 43 C-terminal homolog)
- HHAT (hedgehog acyltransferase)
- MAP6D1 (MAP6 domain containing 1)
- PIGP (phosphatidylinositol glycan anchor biosynthesis class P)
- PGAP1 (post-GPI attachment to proteins inositol deacylase 1)
- PIGN (phosphatidylinositol glycan anchor biosynthesis class N)
- PIGY (phosphatidylinositol glycan anchor biosynthesis class Y)
- ABCA1 (ATP binding cassette subfamily A member 1)
- ZDHHC2 (zDHHC palmitoyltransferase 2)
- PIGZ (phosphatidylinositol glycan anchor biosynthesis class Z (Gwada blood group))
- PIGG (phosphatidylinositol glycan anchor biosynthesis class G (EMM blood group))
- ZDHHC9 (zDHHC palmitoyltransferase 9)
- PIGT (phosphatidylinositol glycan anchor biosynthesis class T)
- DPM2 (dolichyl-phosphate mannosyltransferase subunit 2, regulatory)
- ZDHHC22 (zDHHC palmitoyltransferase 22)
- PIGC (phosphatidylinositol glycan anchor biosynthesis class C)
- ATG4D (autophagy related 4D cysteine peptidase)
- DPM1 (dolichyl-phosphate mannosyltransferase subunit 1, catalytic)
- PPM1A (protein phosphatase, Mg2+/Mn2+ dependent 1A)
- ATG7 (autophagy related 7)
- ZDHHC15 (zDHHC palmitoyltransferase 15)
- ALOX12B (arachidonate 12-lipoxygenase, 12R type)
- PGAP2 (post-GPI attachment to proteins 2)
- WNT4 (Wnt family member 4)
- ATG4C (autophagy related 4C cysteine peptidase)
- PIGU (phosphatidylinositol glycan anchor biosynthesis class U)
- ATG4A (autophagy related 4A cysteine peptidase)
- ZDHHC14 (zDHHC palmitoyltransferase 14)
- OAS2 (2'-5'-oligoadenylate synthetase 2)
- PPM1B (protein phosphatase, Mg2+/Mn2+ dependent 1B)
- PIGA (phosphatidylinositol glycan anchor biosynthesis class A)
- ZDHHC1 (zDHHC palmitoyltransferase 1)
- PLAUR (plasminogen activator, urokinase receptor)
- ATG10 (autophagy related 10)
- ZDHHC20 (zDHHC palmitoyltransferase 20)
- WDR45 (WD repeat domain 45)
- ATG5 (autophagy related 5)
- WDR45B (WD repeat domain 45B)
- PIGH (phosphatidylinositol glycan anchor biosynthesis class H)
- ZDHHC6 (zDHHC palmitoyltransferase 6)
- ZDHHC18 (zDHHC palmitoyltransferase 18)
- ZDHHC16 (zDHHC palmitoyltransferase 16)
- PIGX (phosphatidylinositol glycan anchor biosynthesis class X)
- PYURF (PIGY upstream open reading frame)
- PIGQ (phosphatidylinositol glycan anchor biosynthesis class Q)
- PIGO (phosphatidylinositol glycan anchor biosynthesis class O)
- ZDHHC7 (zDHHC palmitoyltransferase 7)
- WIPI1 (WD repeat domain, phosphoinositide interacting 1)
- DPM3 (dolichyl-phosphate mannosyltransferase subunit 3, regulatory)
- NMT2 (N-myristoyltransferase 2)
- ATG4B (autophagy related 4B cysteine peptidase)
- CD4 (CD4 molecule)
- GOLGA7 (golgin A7)
- WIPI2 (WD repeat domain, phosphoinositide interacting 2)
- ZDHHC5 (zDHHC palmitoyltransferase 5)
- PIGL (phosphatidylinositol glycan anchor biosynthesis class L)
- ATG12 (autophagy related 12)
- ZDHHC8 (zDHHC palmitoyltransferase 8)
- PIGM (phosphatidylinositol glycan anchor biosynthesis class M)
- PIGK (phosphatidylinositol glycan anchor biosynthesis class K)
- MPPE1 (metallophosphoesterase 1)
- ZDHHC12 (zDHHC palmitoyltransferase 12)
- ZDHHC17 (zDHHC palmitoyltransferase 17)
- ZDHHC23 (zDHHC palmitoyltransferase 23)
- ZDHHC3 (zDHHC palmitoyltransferase 3)
- CLIP3 (CAP-Gly domain containing linker protein 3)

Gene list: protein lipidation
The covalent attachment of lipid groups to an amino acid in a protein. (Gene Ontology, GO_0006497)
Link: http://amigo.geneontology.org/amigo/term/GO:0006497
